neuropathic
Homo sapiens, Harmonizome dataset GeneRIF Biological Term Annotations

Set type: biological term
Association: gene-biological term associations from literature-supported statements describing functions of genes
Measurement: association by literature curation

Genes (33):
P2RX4 SLC12A5 ANK3 TRPA1 THBS4 TNF HOMER1 TRPV4 CCL2 IL1B TNFRSF1A NRTN PRNP LPA TIMP3 VWF CMKLR1 APP CRP SLC12A6 GHRL P2RX7 ASIC3 FOS HMGB1
TRPV1 SCN9A SOD1 MAPK8 IL6 VEGFA TTR HSPB1
